GO term: CDP-diacylglycerol-serine O-phosphatidyltransferase activity
Species: Mus musculus
Database: Gene Ontology annotations
Description: Catalysis of the reaction: CDP-diacylglycerol + L-serine = CMP + O-sn-phosphatidyl-L-serine.
Identifier: GO:0003882
Parent terms: is a CDP-alcohol phosphatidyltransferase activity
Aspect: molecular function
Evidence codes: IMP mutant phenotype

Genes annotated directly (1):
- Ptdss2 (phosphatidylserine synthase 2): enables, IMP (occurs in fibroblast) PMID:12361952
